Disease: Charcot-Marie-Tooth disease type 2
Species: Homo sapiens
Database: GenCC gene-disease validity submissions
Identifier: MONDO:0018993

Genes (3):
- NEFL (neurofilament light chain): definitive (autosomal recessive, ClinGen) PMID:9388258 PMID:9398473; strong (autosomal recessive, PanelApp Australia) PMID:10841809 PMID:12393795
- MYO9B (myosin IXB): moderate (autosomal recessive, PanelApp Australia) PMID:16282976 PMID:16423886
- RAB7A (RAB7A, member RAS oncogene family): definitive (autosomal dominant, ClinGen) PMID:12545426 PMID:15455439
